# hindlimb bud mesenchyme

Organism: Mus musculus
Source: Alliance of Genome Resources curated wild-type expression
Aspect: anatomical structure

Genes expressed here (179):
- 9530018H14Rik: (TS19, RNA in situ) PMID:26633036
- Acan: (TS19, RT-PCR) PMID:19272164
- Aldh1a2: (TS19, RNA in situ) PMID:9106168
- Alx4: (TS16, RNA in situ) PMID:9426253; (TS16, RNA in situ) PMID:11641221; 6 more
- Arl13b: (TS19, immunohistochemistry) PMID:19776033
- Axin2: (TS19, RNA in situ) PMID:17904116
- Barx2: (TS19, RNA in situ) PMID:15800003
- Bhlha9: (TS17, RNA in situ) PMID:22147889; (TS19, RNA in situ) PMID:22147889
- Bmp2 (bone morphogenetic protein 2): (TS17, RNA in situ) PMID:10398531; (TS17, RNA in situ) PMID:11476582; 1 more
- Bmp4: (TS19, RNA in situ) PMID:8698813; (TS18, RNA in situ) PMID:23382810; 4 more
- Bmp7: (TS19, RNA in situ) PMID:8698813; (TS19, RNA in situ) PMID:8792608; 3 more
- Bmp8a: (TS19, RT-PCR) PMID:19272164
- Boc: (TS19, knock-in reporter) PMID:36265686
- Casp3: (TS19, immunohistochemistry) PMID:26685160; (TS19, immunohistochemistry) PMID:19422820
- Cd44: (TS17, immunohistochemistry) PMID:8906423
- Cdh2: (TS19, RT-PCR) PMID:19272164
- Cdh22: (TS17, RNA in situ) PMID:10398531
- Cdon: (TS19, knock-in reporter) PMID:36265686; (TS19, RNA in situ) PMID:16169709
- Cited1: (TS17, RNA in situ) PMID:9533950
- Col2a1: (TS18, RNA in situ) PMID:22708793; (TS19, RT-PCR) PMID:19272164; 4 more
- Cpa2: (TS17, RNA in situ) PMID:30787437
- Crabp1: (TS17, RNA in situ) PMID:1333403
- Crabp2: (TS17, RNA in situ) PMID:1333403
- Dach1: (TS19, RNA in situ) PMID:9651501; (TS17, RNA in situ) PMID:10502109
- Dact1: (TS17, RNA in situ) PMID:16881060
- Dkk1: (TS17, RNA in situ) PMID:10559490
- Dlx5: (TS19, knock-in reporter) PMID:23382810
- Dusp6: (TS17, RNA in situ) PMID:12128234; (TS17, RNA in situ) PMID:11960712; 1 more
- Dusp9: (TS18, RNA in situ) PMID:11988087; (TS16, RNA in situ) PMID:11988087
- Dync1i2: (TS17, RNA in situ) PMID:10049579
- Elk3: (TS17, RNA in situ) PMID:11287193
- Epha2: (TS17, immunohistochemistry) PMID:8183555; (TS18, RNA in situ) PMID:17576135
- Ets2: (TS16, RNA in situ) PMID:12128217; (TS19, RNA in situ) PMID:12128217
- Etv5: (TS19, RNA in situ) PMID:28169396
- Evx1: (TS17, RNA in situ) PMID:9006074; (TS19, RNA in situ) PMID:15509224
- Fgf10: (TS16, RNA in situ) PMID:9651475; (TS16, RNA in situ) PMID:17904116; 4 more
- Fgf9: (TS19, RNA in situ) PMID:28169396; (TS17, RNA in situ) PMID:10474167
- Fgfr1 (fibroblast growth factor receptor 1): (TS16, RNA in situ) PMID:12175489
- Fgfr2: (TS17, RNA in situ) PMID:10518547
- Fgfr4: (TS19, RT-PCR) PMID:19272164
- Fmn1: (TS17, RNA in situ) PMID:11476582; (TS17, RNase protection) PMID:9119367
- Fn1: (TS16, immunohistochemistry) PMID:9833687; (TS19, immunohistochemistry) PMID:9833687; 1 more
- Foxa3: (TS19, RT-PCR) PMID:19272164
- Gadd45a: (TS17, RNA in situ) PMID:21843656
- Gas1: (TS19, knock-in reporter) PMID:36265686
- Gas2: (TS19, RNA in situ) PMID:10049561
- Gdf11: (TS19, RNA in situ) PMID:10075854
- Gdf5: (TS19, RNA in situ) PMID:15800003; (TS19, RNA in situ) PMID:28169396; 1 more
- Gja1: (TS17, RNA in situ) PMID:9438343
- Gli1: (TS17, RNA in situ) PMID:11748151; (TS19, RNA in situ) PMID:32268095
- Gli2: (TS17, RNA in situ) PMID:11748151
- Gli3: (TS19, RNA in situ) PMID:19422820; (TS19, RNA in situ) PMID:22234993; 7 more
- Glis1: (TS16, RNA in situ) PMID:12385751
- Grem1: (TS16, RNA in situ) PMID:12175489; (TS17, RNA in situ) PMID:19248778
- Gsc: (TS17, immunohistochemistry) PMID:24290375
- Hand1: (TS17, knock-in reporter) PMID:20882677
- Hand2: (TS17, RNA in situ) PMID:12413903; (TS17, RNA in situ) PMID:12782276; 3 more
- Hand2os1: (TS19, RNA in situ) PMID:37551791
- Hes1: (TS19, RNA in situ) PMID:16169709
- Hey1: (TS17, RNA in situ) PMID:10403790
- Hibadh: (TS19, RNA in situ) PMID:15509224
- Hmgn1: (TS17, RNA in situ) PMID:16382150; (TS19, RNA in situ) PMID:16382150
- Hoxa11: (TS17, immunohistochemistry) PMID:11493536
- Hoxa13: (TS19, RNA in situ) PMID:9342041; (TS19, RNA in situ) PMID:15509224
- Hoxb6: (TS19, RNA in situ) PMID:8104549; (TS19, RNA in situ) PMID:8786996
- Hoxc10: (TS19, RNA in situ) PMID:9510030; (TS17, RNA in situ) PMID:9510030
- Hoxc11: (TS17, RNA in situ) PMID:9510030; (TS19, RNA in situ) PMID:9510030; 1 more
- Hoxd11: (TS17, RNA in situ) PMID:21465622; (TS19, RNA in situ) PMID:8909126
- Hoxd12: (TS18, RNA in situ) PMID:9409670; (TS16, RNA in situ) PMID:9409670
- Hoxd13: (TS17, RNA in situ) PMID:30787437; (TS19, RNA in situ) PMID:8909126; 2 more
- Hras: (TS19, RT-PCR) PMID:28117393
- Hs6st1: (TS18, RNA in situ) PMID:15499561
- Igf1: (TS16, RNA in situ) PMID:9685224; (TS19, RNA in situ) PMID:9685224
- Igf1r: (TS19, RNA in situ) PMID:9685224
- Igf2: (TS19, RNA in situ) PMID:9685224
- Irx3 (Iroquois related homeobox 3): (TS19, RNA in situ) PMID:11520674
- Irx5: (TS19, RNA in situ) PMID:11520674
- Irx6: (TS19, RNA in situ) PMID:11335133; (TS17, RNA in situ) PMID:11335133
- Itga4: (TS19, immunohistochemistry) PMID:15739233
- Itga5: (TS19, RNA in situ) PMID:15739233
- Jag1: (TS19, RNA in situ) PMID:9108364; (TS19, RNA in situ) PMID:16169709; 1 more
- Kirrel3: (TS19, RNA in situ) PMID:22205279
- Kit: (TS19, immunohistochemistry) PMID:7537375
- Klf2: (TS19, RT-PCR) PMID:19272164
- Klf4: (TS19, RT-PCR) PMID:19272164
- Kmt2c: (TS19, RNA in situ) PMID:16459028
- Kras: (TS19, RT-PCR) PMID:28117393
- Lama1: (TS19, immunohistochemistry) PMID:9833687; (TS16, immunohistochemistry) PMID:9833687
- Lamb1 (laminin B1): (TS19, immunohistochemistry) PMID:9833687; (TS16, immunohistochemistry) PMID:9833687
- Lamc1: (TS16, immunohistochemistry) PMID:9833687; (TS19, immunohistochemistry) PMID:9833687
- Lbx1: (TS19, RNA in situ) PMID:10653966
- Lhx9: (TS19, RNA in situ) PMID:9880598; (TS19, immunohistochemistry) PMID:26220830
- Lin28a: (TS17, RNA in situ) PMID:18077221
- Lmx1b: (TS18, RNA in situ) PMID:12782276; (TS17, RNA in situ) PMID:16207730; 4 more
- Lrrtm4: (TS16, RNA in situ) PMID:16860615; (TS17, RNA in situ) PMID:16860615; 1 more
- Mapk1: (TS17, immunohistochemistry) PMID:12736212; (TS17, immunohistochemistry) PMID:12925581; 1 more
- Mapk3: (TS16, immunohistochemistry) PMID:12925581; (TS17, immunohistochemistry) PMID:12736212; 1 more
- Mef2a: (TS17, immunohistochemistry) PMID:8817457
- Meis2: (TS17, RNA in situ) PMID:21360789
- Met: (TS19, RNA in situ) PMID:11061428; (TS19, RNA in situ) PMID:10653966; 1 more
- Mia3 (MIA SH3 domain ER export factor 3): (TS18, RNA in situ) PMID:15183315
- Mki67: (TS19, RNA in situ) PMID:9196061
- Mmp17: (TS17, knock-in reporter) PMID:28926609
- Msx1: (TS19, knock-in reporter) PMID:23382810; (TS17, knock-in reporter) PMID:23382810; 4 more
- Msx2: (TS17, RNA in situ) PMID:14526104; (TS18, RNA in situ) PMID:12782276; 3 more
- Myf5: (TS18, immunohistochemistry) PMID:22987640
- Mylpf: (TS19, RNA in situ) PMID:8076526
- Myod1: (TS19, RNA in situ) PMID:19123137; (TS19, RNA in situ) PMID:8076526; 1 more
- Myog: (TS19, RNA in situ) PMID:8076526; (TS19, RNA in situ) PMID:8565855
- Neo1: (TS19, knock-in reporter) PMID:22275192; (TS17, knock-in reporter) PMID:22275192
- Nfatc1: (TS19, RNA in situ) PMID:31591237
- Nid1: (TS19, immunohistochemistry) PMID:9833687; (TS16, immunohistochemistry) PMID:9833687
- Notch1: (TS19, immunohistochemistry) PMID:16169548
- Nras: (TS19, RT-PCR) PMID:28117393
- Osr1: (TS19, RNA in situ) PMID:16554187
- Osr2: (TS17, RNA in situ) PMID:11520675; (TS19, RNA in situ) PMID:16554187
- P3h1: (TS19, RT-PCR) PMID:19272164
- Pax1: (TS17, RNA in situ) PMID:7607069
- Pax3: (TS19, RNA in situ) PMID:10653966; (TS18, immunohistochemistry) PMID:22987640; 1 more
- Pax9: (TS19, RNA in situ) PMID:12413903; (TS19, RNA in situ) PMID:16169709
- Pbx3: (TS19, RNA in situ) PMID:16434237
- Pcdh19: (TS17, RNA in situ) PMID:16682261
- Pcdh8: (TS19, RNA in situ) PMID:19272164
- Pclaf (PCNA clamp associated factor): (TS17, RNA in situ) PMID:16815099
- Pcsk5: (TS19, RNA in situ) PMID:8698813
- Pcsk6: (TS19, RNA in situ) PMID:8698813
- Pimreg: (TS19, RNA in situ) PMID:19383357
- Pitrm1: (TS19, RNA in situ) PMID:19877269; (TS17, RNA in situ) PMID:19877269
- Pitx1: (TS19, immunohistochemistry) PMID:12441290; (TS17, immunohistochemistry) PMID:12441290
- Pitx2: (TS19, immunohistochemistry) PMID:12441290
- Plxdc2: (TS19, knock-in reporter) PMID:17280871
- Por (cytochrome p450 oxidoreductase): (TS17, RNA in situ) PMID:10633870
- Prrx1: (TS17, RNA in situ) PMID:9882503; (TS17, RNA in situ) PMID:11520673
- Prrx2 (paired related homeobox 2): (TS17, RNA in situ) PMID:9882503; (TS17, RNA in situ) PMID:11520673
- Psmc2: (TS18, RNA in situ) PMID:9107682
- Ptch1: (TS17, RNA in situ) PMID:21465622; (TS18, RNA in situ) PMID:18957550; 1 more
- Rarg: (TS17, RNA in situ) PMID:9415428
- Rbm24: (TS19, RNA in situ) PMID:25217815
- Robo1: (TS19, RNA in situ) PMID:11472852
- Robo2: (TS19, RNA in situ) PMID:11472852
- Scx: (TS17, RNA in situ) PMID:23499659
- Sf3b4: (TS17, RNA in situ) PMID:31900962
- Sfrp2: (TS19, RNA in situ) PMID:18729207; (TS17, RNA in situ) PMID:18729207
- Shh: (TS16, RNA in situ) PMID:12782276; (TS17, RNA in situ) PMID:24726282; 27 more
- Shox2 (SHOX homeobox 2): (TS19, RNA in situ) PMID:24347445; (TS18, RNA in situ) PMID:9466998; 2 more
- Sim1: (TS17, RNA in situ) PMID:19123137
- Sim2: (TS18, RNA in situ) PMID:19123137; (TS19, RNA in situ) PMID:19123137
- Six1: (TS19, RNA in situ) PMID:15804569
- Six2: (TS17, RNA in situ) PMID:23499659
- Slit3: (TS17, RNA in situ) PMID:10349621
- Snd1 (staphylococcal nuclease and tudor domain containing 1): (TS19, RNA in situ) PMID:26633036
- Sox11: (TS19, RT-PCR) PMID:19272164
- Sox9: (TS17, RNA in situ) PMID:22708793; (TS17, RNA in situ) PMID:24347445; 3 more
- Spred2: (TS17, knock-in reporter) PMID:20882678
- Stra6: (TS16, RNA in situ) PMID:8792610; (TS17, RNA in situ) PMID:8792610
- Sulf1: (TS19, RNA in situ) PMID:18213582
- Sulf2: (TS19, RNA in situ) PMID:18213582
- Tax1bp1: (TS19, RNA in situ) PMID:15509224
- Tbx2: (TS17, RNA in situ) PMID:23633963; (TS17, RNA in situ) PMID:8798150; 1 more
- Tbx3: (TS17, RNA in situ) PMID:23633963; (TS17, RNA in situ) PMID:8798150; 1 more
- Tbx4: (TS19, RNA in situ) PMID:24347445; (TS19, RNA in situ) PMID:8798150; 2 more
- Tcerg1: (TS17, RNA in situ) PMID:11003711
- Tfap2a: (TS17, RNA in situ) PMID:17984226
- Tfap2c: (TS17, RNA in situ) PMID:8808408
- Tmem26: (TS19, RNA in situ) PMID:21980401
- Trim71: (TS17, RNA in situ) PMID:16477647; (TS19, RNA in situ) PMID:16477647; 1 more
- Trpv4 (transient receptor potential cation channel, subfamily V, member 4): (TS19, RT-PCR) PMID:19272164
- Tspan5: (TS16, RNA in situ) PMID:11472858
- Twist1: (TS17, RNA in situ) PMID:12736212
- Vegfa: (TS17, RNA in situ) PMID:10704390
- Wif1: (TS17, RNA in situ) PMID:19185060
- Wnt5a: (TS18, RNA in situ) PMID:9006074
- Yaf2: (TS16, RNA in situ) PMID:14557078
- Zeb1: (TS16, knock-in reporter) PMID:10969736; (TS17, knock-in reporter) PMID:10969736
- Zfp503 (zinc finger protein 503): (TS19, RNA in situ) PMID:18351672; (TS17, RNA in situ) PMID:18351672
- Zic3: (TS19, RNA in situ) PMID:22234993; (TS17, RNA in situ) PMID:22234993
- Zic5: (TS17, RNA in situ) PMID:11044622
- Zmiz1: (TS19, RNA in situ) PMID:18053775
- Zscan10 (zinc finger and SCAN domain containing 10): (TS19, RNA in situ) PMID:17628018; (TS17, RNA in situ) PMID:17628018

Further genes annotated to more specific terms (12):
Ran Frzb Dbx2 Dlk2 Irx2 Dcx Epha4 Irx1 Wnt11 Mid1ip1 Sall1 Papss2

Identifier: EMAPA:16781
Parent terms: is a limb mesenchyme; part of hindlimb bud
Child terms with annotated genes: footplate mesenchyme (29); future leg mesenchyme (13)
